Organism: Gallus gallus
Source: miRDB v6.0
Method: targets predicted by MirTarget, scored from 50 to 100; a score above 80 is most likely real

Predicted targets, score 80 to 90 (80):
ISPD FUT9 FGF6 PTPRO RALYL SERTAD2 ZBTB20 ERBB3 SEPTIN11 LIN9 SGMS1 NFAT5 E2F5 ENAH CCL34 CLDN11 JADE3 SPOPL MARK3 SNW1 ENC1 AARS2 SSBP3 MARCHF8 ROCK2
PTCHD3 SPINT1 SSBP4 CBX1 SLC1A3 RORA FAM155A KIAA0825 CDK19 SLC4A4 GXYLT2 MTFR2 TES NEK9 PEX13 MPC1L NDFIP2 RECK WHSC1 CCNJ WDSUB1 AKAP14 LPCAT1 COMTD1 NMT2
CADM1 PDHX NOTCH2 GPR146 LCA5 TP53INP1 ERBB4 MRPS36 NDST4 CLINT1 NEMP2 NRK FOXF1 INSYN2B TESK2 ACSL1 TMEM229B PTK7 DIO2 CRIPT EVA1C L3MBTL2 RAB11FIP2 INSM1 CAMSAP1
FAM60A CREBRF SCYL2 MAGI1 NAA25

Predicted targets, score 90 to 100 (39):
- B4GALT1 (beta-1,4-galactosyltransferase 1)
- BICC1 (BicC family RNA binding protein 1)
- C16orf52 (C16orf52 homolog)
- CD24 (CD24 molecule)
- CHN1 (chimerin 1)
- CHN2 (chimerin 2)
- CLTC (clathrin heavy chain)
- DRAM2 (DNA damage regulated autophagy modulator 2)
- GAK (cyclin G associated kinase)
- GNS (glucosamine (N-acetyl)-6-sulfatase)
- GRK7 (G protein-coupled receptor kinase 7)
- HSPH1 (heat shock protein family H (Hsp110) member 1)
- ITSN2 (intersectin 2)
- KCNA6 (potassium voltage-gated channel subfamily A member 6)
- KIF26B (kinesin family member 26B)
- LRP6 (LDL receptor related protein 6)
- MAGI2 (membrane associated guanylate kinase, WW and PDZ domain containing 2)
- MARCKS (myristoylated alanine rich protein kinase C substrate)
- MGAT2 (alpha-1,6-mannosyl-glycoprotein 2-beta-N-acetylglucosaminyltransferase)
- NKD1 (naked cuticle homolog 1)
- NME6 (NME/NM23 nucleoside diphosphate kinase 6)
- NR3C2 (nuclear receptor subfamily 3 group C member 2)
- PIK3R1 (phosphoinositide-3-kinase regulatory subunit 1)
- PLCH1 (phospholipase C eta 1)
- PPP1R15B (protein phosphatase 1 regulatory subunit 15B)
- PRKCZ (protein kinase C zeta)
- PSD3 (pleckstrin and Sec7 domain containing 3)
- PTPRM (protein tyrosine phosphatase, receptor type M)
- RAB3IL1 (RAB3A interacting protein like 1)
- RAB9B (RAB9B, member RAS oncogene family)
- RP2 (RP2 activator of ARL3 GTPase)
- SHROOM3 (shroom family member 3)
- SIAH1 (siah E3 ubiquitin protein ligase 1)
- SPRY1 (sprouty RTK signaling antagonist 1)
- STRBP (spermatid perinuclear RNA binding protein)
- TANK (TRAF family member associated NFKB activator)
- TNFAIP8 (TNF alpha induced protein 8)
- TP53BP2 (tumor protein p53 binding protein 2)
- ZEB1 (zinc finger E-box binding homeobox 1)

Transcript models since retired from RefSeq, score 80 or more (62):
NM_001012585, XM_004937311, XM_004938334, XM_004938336, XM_004938794, XM_004940617, XM_015275348, XM_015275351, XM_015275740, XM_015275741, XM_015275742, XM_015275744, XM_015275746, XM_015275747, XM_015276127, XM_015277749, XM_015277751, XM_015277753, XM_015278302, XM_015278388, XM_015280614, XM_015281305, XM_015281411, XM_015282797, XM_015282800,
XM_015282801, XM_015282802, XM_015282803, XM_015282804, XM_015283984, XM_015283993, XM_015285037, XM_015285083, XM_015286801, XM_015287325, XM_015287331, XM_015287332, XM_015287333, XM_015287334, XM_015287964, XM_015288961, XM_015290156, XM_015291816, XM_015291820, XM_015292236, XM_015292239, XM_015292242, XM_015292417, XM_015292484, XM_015292584,
XM_015292585, XM_015292586, XM_015292588, XM_015295666, XM_015296480, XM_015297001, XM_015298224, XM_015299507, XM_015300487, XM_415100, XM_417583, XM_420182

microRNA: gga-miR-205b
